microRNA set: GO0061099 negative regulation of protein tyrosine kinase activity
Species: Homo sapiens
Database: miEAA, miRWalk GO mature

microRNAs (20):
hsa-miR-132-3p, hsa-miR-16-5p, hsa-miR-30c-2-3p, hsa-miR-185-5p, hsa-miR-744-5p, hsa-miR-192-5p, hsa-miR-1226-3p, hsa-miR-296-3p, hsa-miR-324-3p, hsa-miR-23b-3p, hsa-miR-1180-3p, hsa-miR-29b-3p, hsa-miR-18a-5p, hsa-miR-183-5p, hsa-miR-186-5p, hsa-miR-877-5p, hsa-miR-124-3p, hsa-miR-324-5p, hsa-miR-196b-5p, hsa-miR-335-5p
